Transcription factor: PML (PML nuclear body scaffold)
Organism: Homo sapiens
Source: TFLink, small-scale evidence

Targets (20):
- BAX (BCL2 associated X, apoptosis regulator): chromatin immunoprecipitation assay, inferred by curator [ReMap, TRRUST]; PMID 16007146, 29087512, 29126285
- CASP3 (caspase 3): chromatin immunoprecipitation assay, inferred by curator [GTRD, ReMap, TRRUST]; PMID 16253165, 29087512, 29126285, 27924024
- CCND1 (cyclin D1): chromatin immunoprecipitation assay, inferred by curator [GTRD, ReMap, TRRUST]; PMID 15529177, 29087512, 29126285, 27924024
- CCNT1 (cyclin T1): chromatin immunoprecipitation assay, inferred by curator [GTRD, ReMap, TRRUST]; PMID 12727882, 29087512, 29126285, 27924024
- CDKN1A (cyclin dependent kinase inhibitor 1A): chromatin immunoprecipitation assay, inferred by curator [GTRD, TRRUST]; PMID 16007146, 29087512, 10356361, 27924024
- EAF2 (ELL associated factor 2): chromatin immunoprecipitation assay, inferred by curator [GTRD, ReMap, TRRUST]; PMID 18089734, 29087512, 29126285, 27924024
- EGFR (epidermal growth factor receptor): inferred by curator [TRRUST]; PMID 29087512, 9819401, 12673202
- EP300 (EP300 lysine acetyltransferase): chromatin immunoprecipitation assay, inferred by curator [GTRD, ReMap, TRRUST]; PMID 27924024, 29087512, 29126285, 18809579
- FLT3 (fms related receptor tyrosine kinase 3): inferred by curator [TRRUST]; PMID 29087512, 17124055
- GRIP1 (glutamate receptor interacting protein 1): inferred by curator [TRRUST]; PMID 29087512, 23542129
- HCK (HCK proto-oncogene, Src family tyrosine kinase): inferred by curator [TRRUST]; PMID 29087512, 21993313
- HIPK2 (homeodomain interacting protein kinase 2): chromatin immunoprecipitation assay, inferred by curator [ReMap, TRRUST]; PMID 29087512, 29126285, 18809579
- IFNB1 (interferon beta 1): inferred by curator [TRRUST]; PMID 29087512, 11042692
- LGALS12 (galectin 12): inferred by curator [TRRUST]; PMID 29087512, 23542129
- NR4A1 (nuclear receptor subfamily 4 group A member 1): inferred by curator [TRRUST]; PMID 12032831, 29087512
- PML (PML nuclear body scaffold): chromatin immunoprecipitation assay, inferred by curator [ReMap, TRRUST]; PMID 15529177, 29087512, 29126285
- TNFAIP3 (TNF alpha induced protein 3): chromatin immunoprecipitation assay, inferred by curator [ReMap, TRRUST]; PMID 12080044, 29087512, 29126285
- TNFSF10 (TNF superfamily member 10): inferred by curator [TRRUST]; PMID 15459016, 29087512
- TP53 (tumor protein p53): chromatin immunoprecipitation assay, inferred by curator [GTRD, ReMap, TRRUST]; PMID 29087512, 29126285, 27924024, 12837275
- UBA7 (ubiquitin like modifier activating enzyme 7): inferred by curator [TRRUST]; PMID 29087512, 11891284
